Organism: Homo sapiens
Source: DSigDB
Evidence: PubChem bioassay activity

Targets (7):
- AHR (aryl hydrocarbon receptor): AhR Potency (uM) 5.01111 uM; Potency 8.4127 uM; Potency 12.5893 uM; AhR Potency (uM) 13.6854 uM
- BRCA1 (BRCA1 DNA repair associated): Potency 11.2202 uM
- CYP1A2 (cytochrome P450 family 1 subfamily A member 2)
- ESR1 (estrogen receptor 1): Potency 9.6885 uM; Potency 16.7855 uM; Potency 24.4851 uM
- FKBP1A (FKBP prolyl isomerase 1A)
- INS (insulin)
- SMN2 (survival of motor neuron 2, centromeric): Potency 8.9125 uM; Potency 12.5893 uM; Potency 25.1189 uM

Compound: thiabendazole
